Organism: Danio rerio
Source: Alliance of Genome Resources disease annotations
Evidence codes: IEA electronic annotation; TAS traceable author statement

Associated genes (1):
- gnptab: implicated, TAS PMID:19834066; TAS PMID:26404503; TAS PMID:29539424; 1 more | implicated via orthology, IEA based on GNPTAB (Hsa), Gnptab (Mmu)

Disease: mucolipidosis II alpha/beta
A mucolipidosis that is characterized by short stature, skeletal abnormalities, cardiomegaly, and developmental delay, caused by a defect in proper lysosomal enzyme phosphorylation and localization, which results in accumulation of lysosomal substrates, and that has material basis in homozygous or compound heterozygous mutation in the GNPTAB gene.
Identifier: DOID:0080070
Synonyms: ICD; I-cell disease; I-cell diseases; inclusion-cell disease; mcolipidosis II alpha/beta; ML II
Parent terms: is a mucolipidosis; is a glycoproteinosis; is a Multiple Abnormalities
